Set: PMC10143509__F3
Species: Homo sapiens
Database: Harmonizome dataset PFOCR Pathway Figure Associations 2024
Description: Involvement of p53 in activation of interferon genes, of interferon-stimulated genes, and in feedback loops regulating these processes (Pathway Figure Optical Character Recognition, )
Study: PMC10143509
Link: https://pfocr.wikipathways.org/figures/PMC10143509__F3.html
Set type: pathway
Association: protein-pathway associations extracted from figures in published literature
Measurement: association by literature curation

Genes (22):
- TYK2 (tyrosine kinase 2)
- IFIH1 (interferon induced with helicase C domain 1)
- GLIPR2 (GLI pathogenesis related 2)
- IRF9 (interferon regulatory factor 9)
- MX1 (MX dynamin like GTPase 1)
- CGAS (cyclic GMP-AMP synthase)
- IFIT1 (interferon induced protein with tetratricopeptide repeats 1)
- SMPDL3B (sphingomyelin phosphodiesterase acid like 3B)
- IFIT3 (interferon induced protein with tetratricopeptide repeats 3)
- IRF5 (interferon regulatory factor 5)
- MAVS (mitochondrial antiviral signaling protein)
- STAT1 (signal transducer and activator of transcription 1)
- STAT2 (signal transducer and activator of transcription 2)
- JAK1 (Janus kinase 1)
- IRF7 (interferon regulatory factor 7)
- IRF3 (interferon regulatory factor 3)
- PARP10 (poly(ADP-ribose) polymerase family member 10)
- SOCS1 (suppressor of cytokine signaling 1)
- INPP5D (inositol polyphosphate-5-phosphatase D)
- JAK2 (Janus kinase 2)
- ISG15 (ISG15 ubiquitin like modifier)
- IFIT2 (interferon induced protein with tetratricopeptide repeats 2)
